# PROM1

Organism: Homo sapiens
Source: Harmonizome dataset Pathway Commons Protein-Protein Interactions
Set type: interacting protein
Association: protein-protein associations from low-throughput or high-throughput protein-protein interaction data
Measurement: association by data aggregation

prominin 1. This gene encodes a pentaspan transmembrane glycoprotein. The protein localizes to membrane protrusions and is often expressed on adult stem cells, where it is thought to function in maintaining stem cell properties by suppressing differentiation. Mutations in this gene have been shown to result in retinitis pigmentosa and Stargardt disease. Expression of this gene is also associated with several types of cancer. This gene is expressed from at least five alternative promoters that are expressed in a tissue-dependent manner. Multiple transcript variants encoding different isoforms have been found for this gene. [provided by RefSeq, Mar 2009] (NCBI Entrez Gene Database, 8842)

Genes (5):
PLEKHA5, ACTB, SRC, CDHR1, FYN

Link: http://www.ncbi.nlm.nih.gov/gene/8842
